Organism: Escherichia coli K-12
Source: iModulonDB, PRECISE 278
Method: independent component analysis of RNA-seq profiles; genes with weights of opposite sign move in opposite directions

Genes (8):
- entE (2,3-dihydroxybenzoate-AMP ligase): weight +0.236
- efeO (Fe(2(+)) transport system protein EfeO): weight +0.229
- entB (enterobactin synthase component B): weight +0.212
- b4490_2: weight +0.206
- efeB (heme-containing peroxidase/deferrochelatase): weight +0.204
- entA (2,3-dihydro-2,3-dihydroxybenzoate dehydrogenase): weight +0.193
- entH (proofreading thioesterase in enterobactin biosynthesis): weight +0.169
- menF (isochorismate synthase MenF): weight -0.164

iModulon: efeU-repair
Function: Accounts for repair and expression of efeU operon
Category: Genomic Alterations
